# CGGGUAU

Organism: Rattus norvegicus
Source: miEAA, miRBase Seed family mature

microRNAs (1):
rno-miR-137-5p
